Gene list: PMC2729372-pone.0006792.s005.xls-down-regulate-HUGOname
Species: Homo sapiens
Database: Enrichr library Rummagene signatures
Study: PMC2729372
Set type: gene sets mined from supplementary tables of open-access papers
Resource: https://rummagene.com/

Labelled down (600):
SELENOW, EPHA3, LDHA, TPX2, ADAMTSL1, INHBA, TNFRSF25, FNDC1, KRTAP1-1, GPX7, SYTL2, FGF18, FKBP1A, HP1BP3, KPNA2, GATA2, STEAP2, ST7, ACTA2, AKAP12, RAB11FIP2, H4C2, TCF19, CPAP, ZNF880,
FOXM1, PRRX2, BRCA1, NLRP1, RUNDC3B, NANOGP1, FAM149B1, KIF15, PPP1R12A, H2AX, CPA4, KIF2C, TGFBI, CIP2A, SKA1, CPXCR1, LRRC17, OIP5, ANKMY2, RRM2, SYNPO, H4C16, COL5A1, HAS2, TMEM131L,
MN1, FST, TTK, MXD3, MELK, GP1BB, HSPB3, UBE2S, PTPRF, FRK, NUP58, SIRPB1, KIF20A, IBSP, GAP43, GJA1, DYNC2I2, ARHGAP11A, CDK2, TFCP2, CDH15, PNN, GMIP, NPTN, SELENOM,
ITGA1, RARB, THBS3, ICAM2, SNAI1, HIPK3, BLM, RAD18, LRP4, MCM6, STK32B, TPM1, LIMS2, PRC1, IVNS1ABP, RAD51, CSPG4, LRRC1, MYO19, NANOG, KIF21A, ENC1, POSTN, FRYL, HOXD3,
COL8A1, CACNA2D4, CSRP1, PRPS1, NTN4, EDIL3, CRYAB, NEK7, HAS3, HELLS, FLNA, ACTR2, DCLRE1B, HS6ST1, POU2AF1, PRSS12, DOK6, ZFP64, CSDC2, CXXC5, STAT2, EFS, SUV39H1, SNAI2, DRAP1,
CCNB2, NEO1, HOXB2, CNN1, ZKSCAN3, CDC20, LMNA, CBX1, TCEA3, KCNQ3, COL2A1, HTRA3, KIFC1, RAD54B, JPT1, EXOSC9, PHF7, P3H2, IRX5, CTNNAL1, COL4A4, BMP5, PCDH10, POLA2, H4C14,
MND1, VSNL1, ABCC9, ECT2, PENK, PIF1, GSE1, CDCA8, MYL6, SDC1, LRRC7, IL4, FRMD4A, MRE11, PMCHL2, TRAT1, MPHOSPH9, CEP55, ATAD2, SCHIP1, EPDR1, SACK1D, TUBD1, CDKN3, TENM2,
CEMIP, SOX11, H4C4, KNTC1, KIF20B, CENPA, CKB, STMN1, LRCH2, PODXL, FRAS1, GRP, IL7R, LGMN, VRK1, SLC14A1, OLFM2, ALPK2, LUM, RBL1, CDA, NUSAP1, IRGC, CSE1L, SYNJ2,
PPP1R3C, DLGAP5, WDR1, SHB, MEST, KIF11, GGH, RNASEH2A, SERPINB2, HOXB7, PCOLCE2, ACYP1, WNT2B, IFT81, H4C8, PRDM5, CDT1, SGO2, TROAP, NREP, CDCA3, PRIM1, KCNMA1, CENPU, PPP1R14C,
KRT19, SMC3, LOXL1, CDCA2, H2AZ1, DSTN, WFDC1, GRK2, FLI1, FNDC5, ORC2, CHAF1A, PITX2, PRSS23, KIF18A, POLE2, ORC1, ATL1, EML4, CPZ, TENT5A, GRIA3, FASTKD2, RAB11FIP4, MKI67,
DHFR2, NR3C1, POU5F1, YWHAZ, FERMT1, FZD7, MLLT11, BARD1, SSTR3, EPOR, KCNMB4, NKTR, DONSON, RHBDL2, KIF23, TPD52L1, UBE2C, CYYR1, NANOGP8, KIF4A, VCL, ARMCX2, TRAF5, LOXL2, FMN2,
HS3ST3A1, MASTL, MYBL1, CEP41, CXCR6, PCNT, SYNPO2, TGFB3, OXTR, TIMELESS, CRY1, MSH2, PLK1, CDH18, ITGAE, ZKSCAN4, BUB1, HOXC8, TSPAN13, MCM3, PTN, HOXC6, TRIP13, BCL11A, COL1A1,
MCF2, DOP1A, CPXM1, ACTG1, LRR1, PDLIM7, AURKA, MPPED2, BUB1B, MAD2L1, WNT2, SLC16A10, GALNT5, FGL2, CCNB1, ACTG2, MAP3K13, ZNF711, SMC4, CH25H, CACNG6, IBTK, GALNT7, MC1R, RASSF1,
SHCBP1, ABI3BP, LTBP1, IGFBP5, PRND, CDH3, ARHGEF39, DKK3, THY1, PASK, MEX3B, IER3, SIRPG, DHFR, ELN, NETO2, ST6GALNAC2, PKMYT1, TDRKH, ASPM, EIF4EBP1, YWHAH, TRHDE, MYCBP, CENPM,
HOXA7, BDNF, GPSM3, PAFAH1B3, GREM1, MAN2A1, HOXB5, CCNE2, KIF4B, PAQR3, AHRR, APC, PDE7A, CENPL, PER2, LMOD1, USP1, PEG10, COL11A2, RAD51AP1, AURKB, GHR, CHEK1, NRM, RFC2,
SENP7, DEPDC1, GPC4, PIM2, STARD9, CHAF1B, CCDC88A, PCNA, ID1, ODF2, EMID1, DSN1, TAF5, BDKRB1, FEN1, CD24, MALL, B3GALNT1, NDC80, HMCN1, CENPF, H4C11, NEK2, TNC, PROK1,
FGF1, ADAMTS5, PSRC1, BCL11B, HES1, LIG1, NUP205, MCM7, CHN1, OSBPL9, RFC3, CDH2, MMP16, FAM13C, LY6G5B, ANLN, SEMA3C, TK1, MYLK, TPM2, HABP2, S100A4, H4C9, CCNA2, EZH2,
MGARP, MYH10, NKG7, DNM3, CIT, RNF19A, CALD1, PEX16, C1QTNF3, COL14A1, CRIP1, FOXL2, NTF3, CCNF, CRABP2, FKBP1C, ARHGDIB, SLIT3, NRGN, SYCP1, H4C1, CFAP74, PBK, MOG, TCF3,
MBP, H4C15, DKK2, GREM2, OLR1, KRT7, AUTS2, KRT17, TTC3, PCLAF, CENPH, SDC3, DIAPH3, LDB2, ADAM12, GNG2, ID4, GTSE1, NUCB2, NUF2, MAGED1, MARCKSL1, GEM, PIEZO2, NACC2,
PSENEN, ACTN1, FSD1L, ANP32E, SRSF10, KRTAP1-3, MTF2, PMCH, MIS18A, ENAH, CHST11, THBS1, CLSPN, TAGLN, H4C3, RSPH6A, DDX18, KIF22, GUCY1A1, SPIB, TUBA1B, SGCD, TBXA2R, EDN1, CAVIN2,
FBN2, SKIL, LSR, DPYSL3, H4C5, CYP2E1, VEGFA, FOXD1, RRM1, DACT1, ITGA11, NSD2, RFC4, ADGRL2, LMNB2, TOP2A, SULF1, RBMX, ESRRB, HSPB7, ZNF469, GLIPR1, UBE2T, H4C6, HEPH,
CDC25C, PTK7, LIMK2, TUB, HOXC5, ZNF184, ADAM19, CDC7, MCM10, TFPI2, EXO1, ASF1B, NDRG4, OR51B4, DYSF, MCM5, RFX4, ITGA4, CKAP2, CADPS, CASR, GABRE, GUCY1B1, CDCA7, EXTL1,
SORD, CEP43, PDE4B, TNNC1, GPR37, CTNND2, H4C12, EYA1, CSRP2, SPC25, BRCA2, EPHB2, KNSTRN, ITGB1BP2, KRTAP1-5, H4C13, POU5F1B, SOX6, HK2, CENPN, KHK, FBXO5, TMEM200A, HAPLN1, CDH13,
SPAG5, MYBL2, MCM2, E2F7, SOX4, KRTAP1-4, PMCHL1, CDC27, SEL1L2, UHRF1, SEZ6L2, RAD54L, TYMS, CKS2, INF2, CLEC11A, CKAP4, SYNM, SMC2, ARHGAP23, KLF2, NLGN2, ARL6IP1, COLEC12, HBEGF
